Clinodactyly
Homo sapiens, Harmonizome dataset DisGeNET Gene-Disease Associations

An angulation of a digit at an interphalangeal joint in the plane of the palm (finger) or sole (toe). (Human Phenotype Ontology, HP_0030084)

Link: https://www.disgenet.org/browser/0/1/0/C1850049
Set type: disease
Association: gene-disease associations curated from genetic association studies
Measurement: genetic association by data aggregation from genome-wide association and other genetic association studies

Genes (429):
COG5, STEEP1, BHLHA9, PHF6, ZC4H2, EBF3, SIN3A, KCNJ2, POC1A, HNRNPK, SALL1, EVC, KIFBP, ORC1, CLPB, GTF2IRD1, RUNX2, TRIP12, PCNT, PCGF2, ERMARD, EXT2, DVL1, CLCF1, ATR,
MORC2, GABBR2, GDF5, CDKL5, SLC35A1, RASA2, KAT6A, CREBBP, FANCI, HOXA13, HIC1, SLC9A7, SHOX, YY1AP1, ACSL4, B3GLCT, ARX, PACS1, ALX1, LIMK1, DSP, BRAT1, EHMT1, EMG1, SLC26A2,
CHSY1, RAB23, BMPR1B, ZNF81, KCNAB2, PACS2, AFF2, TBX22, BCOR, SRCAP, PAX3, COL2A1, PLXND1, HMGA2, PIGL, NONO, PDE6D, GABRD, RPL10, CDT1, REV3L, MAP3K7, WDR35, PUM1, DPF2,
MBD5, NPR2, CITED2, SATB2, CHRNA7, G6PC3, BUB3, MAPK1, BCL2L14, IRX5, CDH1, RAB11B, CACNA1G, ARHGEF6, UBE2T, DACT1, IGF1, FANCD2, ERCC4, TGFBR2, DONSON, ARID1B, FANCA, RB1, CDK13,
EBP, CCDC22, ITCH, GJA1, VPS13B, KDM5C, BUB1, PTPN11, IL1RAPL1, USP9X, SF3B4, IFT52, GPC3, DLEC1, TMEM216, PNPLA6, ALX3, SNRPB, EFNB1, TCTN3, TRAIP, ATRIP, GDI1, JAG1, PIGV,
ELN, ZMPSTE24, IFT122, TTPA, COG8, NSMF, ANKRD11, PITX1, TRIO, INS, WNT7A, AMER1, SLX4, PIEZO2, FLNB, A2ML1, MCTP2, GTF2I, RALA, CUL4B, CEP152, KCNK4, CENPE, DPAGT1, PGAP3,
HDAC8, FANCM, ESCO2, ZNF41, MRAS, MED12, UNC80, SMOC1, FLNA, HDAC4, GPC4, MAP2K1, FLII, GJB2, WDR20, UBE3A, KPTN, MAD2L2, AMMECR1, FGFR3, FAT4, STAMBP, RFC2, TFAP2B, RAB39B,
NUP37, PIGW, HOXA11, CDC42, ZFPM2, POMP, ATRX, LEMD3, IGF1R, CRKL, XRCC2, TBX1, NXN, SIM1, KCNQ1, TBC1D24, XRCC4, FGD1, NUP107, WIPI2, LMX1B, RAD51C, NIN, SPART, CEP57,
ORC4, HUWE1, GCK, TWIST1, CPAP, DYRK1A, MACROH2A1, PALB2, INTU, SYP, LMBR1, CCDC8, PDX1, DLX3, MAGEL2, TCF4, GMNN, PTCH1, KRAS, AKT1, FLI1, PIGO, SLC2A10, GATA4, HOXD13,
PAFAH1B1, L1CAM, TRAF7, PTH1R, BAZ1B, ORC6, CHD7, RPS6KA3, MECOM, BUB1B, BLM, PIGH, PIGY, RRAS, OFD1, ZNF711, FANCG, CKAP2L, EIF4A3, COL11A1, ABCC8, TRPV4, PIK3R1, CD96, STAG2,
ABL1, TCF20, KAT6B, SOX5, RNF6, TNNT3, C12orf57, ARID2, CNKSR2, USP27X, FBXO11, DMD, DDX11, SETD5, FANCL, FGF10, BMP2, UBE3B, TRIP13, WDR19, PIGS, TGDS, FGFR2, PQBP1, RNF216,
PRDM16, WDR4, SHANK3, SMC3, TRAPPC9, NPAP1, POR, IGF2, ALG13, TFAP2A, BLTP1, COLEC10, FOXG1, TBL2, MKRN3, PIGN, SPRTN, SOS1, SLC12A6, SEMA3E, RBM8A, TSPAN7, PLK4, BRCA2, PHIP,
KLHL7, IFT43, SOS2, DVL3, NKX2-5, SOX4, NRAS, NAA10, EVC2, BRIP1, CDK10, RBM10, AGTR2, WNT5A, MASP1, KCNJ11, RIT1, PTEN, FTSJ1, EZH2, NOG, PUF60, DHPS, NCAPG2, SNRPN,
ROR2, FAM149B1, HCFC1, ZBTB20, UBR1, DRC2, CLIP2, GATA6, DEAF1, SPECC1L, SNX14, CUL7, NDN, KIAA0753, TBX4, DLG3, RERE, BCR, FANCB, LRP6, BPTF, RAD21, ACVR1, CDC6, YWHAE,
BRCA1, GDF1, TP63, HERC2, HEPHL1, SKI, KMT2A, MAPK8IP3, RAF1, CEP55, RAB18, MECP2, LMNA, PAH, PGAP2, CLCN4, WWOX, SH3PXD2B, EP300, PHGDH, TBX5, GNAQ, PTCHD1, NTNG1, MTM1,
MAN1B1, MID2, IQSEC2, IHH, CDC45, SLC9A6, CANT1, XYLT1, KDM1A, TRRAP, NACC1, RAI1, NKX2-6, SOX11, CCNQ, TBX15, FZD2, UPF3B, NIPBL, SMC1A, SLC29A3, RBBP8, LIG4, LZTR1, FANCC,
SSR4, NEK1, TRPS1, ALG3, NSUN2, MED13L, RAD51, OBSL1, STXBP1, GATA5, PAK3, RFWD3, MKS1, FUCA1, SMAD4, BRAF, FANCF, CSNK2A1, SHH, KIF15, KIF7, DCHS1, KDM6B, GJA5, SYNGAP1,
FANCE, CPLANE1, FRMPD4, POLE
